GO term: enkephalin processing
Species: Sus scrofa
Database: Gene Ontology annotations
Description: The formation of mature enkephalin, a pentapeptide hormone involved in regulating pain and nociception in the body by proteolytic processing of enkephalin propeptide.
Identifier: GO:0034230
Synonyms: enkephalin formation; peptide enkephalin formation; peptide enkephalin processing
Parent terms: is a peptide hormone processing
Aspect: biological process
Evidence codes: ISS sequence or structural similarity

Genes annotated directly (1):
- CTSV (cathepsin V): involved in, ISS
